# growth hormone receptor signaling pathway (GO:0060396)

Organism: Rattus norvegicus
Source: miEAA, GO Annotations indirect mature

microRNAs (3):
- rno-miR-124-3p
- rno-miR-17-5p
- rno-miR-98-5p
